Transcription factor: TSHZ3 (teashirt zinc finger homeobox 3)
Species: Homo sapiens
Database: ChEA3 tissue library, osteoblast
Content: genes co-expressed with the factor in samples of this tissue

Co-expressed genes (300):
PLAGL1, PACS1, PLXNB3, PKD2, GPATCH8, TMEM131, TENT4A, AGAP9, BCOR, WSB1, FAM168A, PPIL2, SNAPC4, ITGA7, OTUD3, TGOLN2, PRSS53, RUSC2, GIT2, PPP4R1L, POM121C, GOLGA8A, TUBG2, TBC1D9B, RP11-488L18.4,
RP11-274B21.3, NRBP2, TMEM86B, KCTD16, CRIM1, GOLGA1, MPRIP, PIGCP1, RP11-274B21.4, MPP3, RP11-274B21.2, ARPC4-TTLL3, POGZ, SLC1A1, QSOX1, CTC-281F24.5, DCAF5, ULK1, ZNF337, DOCK6, NPEPPS, SRPK3, CDC42BPB, CCDC136, LDLRAD2,
ZNF700, IL18BP, ADCY6, SMARCD3, ABCA2, EP400, EIF4G3, MICAL3, MAPK7, SYVN1, CACNB1, ZNF404, PDCD6IP, RP11-384K6.6, MNMIP1, SPOCK1, SPEN, ANKRD37, MYSM1, ATXN7, KLC1, GATA6, NCSTN, ACP2, POM121,
CAPRIN2, CRIPAK, ARR3, DAGLB, IQSEC1, RNF39, PIAS3, AC063976.7, NFAT5, ASAP2, TM9SF4, LMLN, SLC41A1, RP11-419C5.2, ASB16, PIEZO1, YAP1, TMEM87B, ZNF596, DRC2, CLSTN1, CTBS, MTF1, KDM3A, ZFC3H1,
DAG1, RUNX1, SKI, FKBP15, AL590762.11, EFEMP2, SRRM2, TESK1, GLG1, FHIP1B, MEGF6, TMEM254, ADGRE5, OGA, POMT1, FAM120B, S100A1, CENPT, FAM156B, PDZK1, RBBP6, DIP2A, CLK2, PPFIA4, BLCAP,
PXN, RCOR1, PAX8, RBM33, MARCHF6, ERP44, CRMP1, TNS1, SON, CREB3L2, DMTF1, SUN1, WDR26, AC093838.4, KDM4B, CCDC80, PLXNA3, NLGN1, CYP2D7, IARS2, EHBP1L1, RP11-287D1.3, ATAT1, DVL3, ZDHHC8BP,
NBPF8, N4BP1, IKZF4, MTMR1, HSPB6, SLC9A1, GABBR1, SELENON, LTBP3, SCAF4, RP13-33H18.1, PHF13, WIPF2, DOK3, AK4, TRAM2, PCDHGA2, VAMP1, MEF2D, STX16-NPEPL1, ARHGEF17, CFAP44, GON4L, TSSK4, RP11-644F5.10,
LMO7, BEST4, PCNT, POFUT2, MET, SEC16A, MFGE8, FUBP3, PGRMC2, PATL1, FOXJ3, MTMR11, TRPM4, FRG1JP, CCDC146, FLNC, SEC61A2, SNHG28, TUFT1, GSE1, COX7A1, CFAP96, GPR173, SMG6, ASAP1,
MARF1, KIAA0753, ACSM4, NAV1, MBD6, PPIEL, SPAAR, CNTD1, ADAM9, LY6G5B, TTC13, GCKR, FAM193A, TOM1L2, RFX7, CSRNP2, A4GNT, CHD2, ZNF160, TECTA, PITPNM2, SRRM1, HSPB7, FNBP4, TTC31,
ADPRH, RHBDL1, PCDHGA4, EMC1, NIPAL3, OXSR1, HNRNPA1P59, DOK4, ZNF117, PGLYRP1, AGAP6, KRTCAP3, B4GALT4, KDM2A, IDS, CTSZ, RPS18P9, GBF1, RNF38, OR10A6, USP36, GDPD3, TBC1D3B, RHOB, USP7,
PRSS12, GNRH1, CHSY1, NKTR, WWC2, CNTNAP1, CEP170B, DLGAP4, SOS1, MINK1, SMPD1, RGPD6, ZNF432, PTPRM, GNB3, POU5F1P3, MEF2A, TNPO2, CRYGS, AC008810.1, AL135745.1, AC005517.3, MATCAP1, TMEM8B, LENG8,
SRSF11, GOLGA6L5P, CDC16, PHLDB1, SMG7, SGCB, CEACAM19, APLP1, NPIPB5, MBD1, TMEM175, INCA1, PLEC, PGM1, CTNNA3, RP11-807C20.2, RNF111, SEC24C, CDC50A, ZNF841, PDIA3, ACAD11, EP400P1, AC004985.12, LTBP1
